Transcription factor: ZNF175 (zinc finger protein 175)
Species: Homo sapiens
Database: ChEA3 tissue library, lung
Content: genes co-expressed with the factor in samples of this tissue

Co-expressed genes (300):
SCFD2 TRAPPC3L NPB WHAMMP2 XIRP2 SBSPON IQCF3 GCSAML WHAMMP3 RP1-274L7.4 MTHFD2L BET1 GVQW1 ZNF542P FRG2C SLC8A3 DEPDC4 TRIM40 C12orf76 ACSBG1 ERVFRD-1 PARVB CCNYL2 MLH3 DGKG
FRMD3 MPPED2 ILDR2 SWI5 SMIM5 ACRBP PDZD9 GATA1 TRIM58 SEC14L5 MED12L GFI1B TMEM91 CALHM5 PCP2 TMEM40 AP000705.8 RP11-1180F24.1 MOB1B MAP3K7CL SH3TC2 AC007906.1 RGS6 RPL23AP82 TPTEP1
DDX18P1 SLFN14 DDX11L16 SUOX ZNF365 MORC1 OR7A17 KIF28P ALG10B RABGAP1L TMC3 NFE2 CCT6A3P LOXHD1 ANKRD18DP CXCR2P1 GP1BA CMTM5 TPT1P4 PLA2G12A NEXN RP11-578F21.9 GP6 ARHGAP6 ALOX12
XPNPEP1 SCGB1C1 METTL21EP DDX11L2 PF4 PVALB PPBPP2 INKA1 BANK1 DNM3 LINC00680 AKAP19 GNG11 RP11-726G1.1 PTCRA GLYATL1P2 EHD3 PRAMENP CDK4P1 GLYATL1 ADCY10 SCGB1C2 GLYATL1P1 ARHGEF9 RGS18
TUBA8 RUFY1 ATL1 DYTN RGS10 CABP5 TREML1 PIP4P2 GNAZ CLEC1B AGBL5 ANKRD55 CA2 CH17-258A22.4 NT5M FKBP1B SNCA OR7E94P AMN1 MBD5 TTC7B NAT8B GRAP2 CDH20 ITGA2B
HEMGN STON2 ENKUR DAPP1 CPNE5 MFSD2B ATP8A2P3 LIMS1 MINDY1 AL356053.1 KIF2A UBXN2A GP9 YAF2 HACD4 BEND2 ANK1 G6PC1 NTAN1P2 CYP2AB1P RP11-736I10.2 BEST3 NRDE2 LYL1 CHMP6
MTPN KRT17P4 EML6 LAMP5 DPY19L2P1 TMEM185A PABPN1L LY6G6F TEX9 SPDYE3 TMCC2 AC073333.1 CTNNA3 SMIM3 MEIS1 BPIFA3 XK DDX11L9 DDX11L1 PTP4A2P2 SCN1B SETMAR HBQ1 ORAI2 MTRF1L
MAX THEM5 MPIG6B PF4V1 TMSB10P2 GMPR PLEKHA8P1 LANCL3 PPBP AQP10 FBXL4 PDE6H ABLIM3 SPX MTURN RP11-632K20.7 AC004980.9 AP5S1 TUBB1 SPDYC P2RX1 OR2B6 NT5C3A HTR2A GUCY1B1
RP11-142C4.5 HNRNPA1P40 TEX35 OR2B2 TRPC2 CAVIN2 RPL21P24 MTFR1L GNB5 SHLD2P2 MARCHF2 CDC14B DMAC2L ZNF271P SLC18A2 MIGA2 SSX2IP HEXIM2 RGSL1 LGALS12 CNTLN RP11-304C16.3 CETP TECPR2 ANKRD18B
PRKAR2B MARK2P4 VN1R110P RP11-550F7.1 RP11-249L12.1 RP11-629F19.1 P2RY12 RYR2 PPP1R3E FAM9B CFAP161 AC008072.1 AC006116.22 PINLYP MPP1 RP11-224O19.5 HNRNPA1P56 VWA8 GRB14 AC069063.2 EQTN ITGB3 UIMC1 H1-6 MFAP3L
RP11-93O14.1 RP11-574M7.1 EEF1B2P5 UGT2B28 CTD-3131K8.1 LY6G6D ARL5AP4 RP3-370M22.8 C12orf71 EPS15P1 STMP1 NAP1L1 SLMAP MMP21 ZNF813 RP3-452M16.1 TUBAP4 TAL1 USH2A NMNAT3 LIPC AL023875.1 MYH8 RP11-275I14.2 RP11-478C6.4
TTC34 ZNF826P FER CLMN RP11-8P13.1 CEP44 SELP ZNF529 TRBV7-5 GPR55 CLEC2L RSU1 MYZAP RP11-226E21.4 ZC3H6 ZNF726 SV2C NRGN RAB37 ADI1 EDDM3DP OR6M1 ZBTB34 ARMH3 PKMP4
